Organism: Homo sapiens
Source: Enrichr library Virus-Host PPI P-HIPSTer 2020
Set type: human proteins that interact, or are predicted to interact, with a virus or viral protein
Resource: http://phipster.org/

Genes (12):
YWHAE, YWHAQ, SUMO2, SFN, YWHAZ, SRC, YWHAB, GRB2, ARHGEF4, NPM1, YWHAH, YWHAG

Gene list: Enterovirus H chymotrypsin-like cysteine proteinase
